primary miRNA binding
Bos taurus, Gene Ontology annotations

Binding to a primary microRNA (pri-miRNA) transcript, an RNA molecule that is processed into a short hairpin-shaped structure called a pre-miRNA and finally into a functional miRNA. Both double-stranded and single-stranded regions of a pri-miRNA are required for binding.

Identifier: GO:0070878
Synonyms: pri-miRNA binding; primary microRNA binding
Parent terms: is a RNA binding
Aspect: molecular function
Evidence codes: IBA biological aspect of ancestor; IEA electronic annotation

Genes annotated directly (1):
- DGCR8 (DGCR8 microprocessor complex subunit): enables, IBA; IEA

Genes annotated directly: enables, IEA (6):
- DDX5 (DEAD-box helicase 5)
- DROSHA (drosha ribonuclease III)
- PUS10 (pseudouridine synthase 10)
- SMAD1 (SMAD family member 1)
- SRF (serum response factor)
- STAT3 (signal transducer and activator of transcription 3)
